Transcription factor: ZNF48 (zinc finger protein 48)
Species: Homo sapiens
Database: ChEA3 tissue library, colon
Content: genes co-expressed with the factor in samples of this tissue

Co-expressed genes (300):
CBX2, ANKRD13B, TUBB, POMGNT2, PATZ1, ZBTB12, TCF3, WDR5, CDCA4, POLR3H, KDM1A, SHMT2, SRRM3, TRAP1, PTDSS2, LLGL1, FAM171A2, DHX30, ABCF2, XPO5, CSPG5, NPM3, ADISSP, TKT, PRMT1,
RNF187, DHX37, FAM241B, LMNB2, ACTG1, RRP1B, BIRC5, MCM2, ZMYND19, SAPCD2, PARP1, FOXK2, CDK4, NONO, USP5, LRP3, CAMK2N2, QSOX2, CADM4, KIF2C, ADGRB2, AEN, EHMT2, TRIM28, UHRF1,
SNRPB, SPINDOC, THOP1, RANGAP1, RAN, GTF2H4, SSRP1, MCM3, CCNF, SLBP, PPP5C, NAT14, ASIC1, IRX3, EFTUD2, CCT7, DBNDD1, IMPDH2, GEMIN4, UBE2O, ZNF581, RUVBL2, TMEM132A, MTA2, PGAM5,
SMIM45, ELAC2, POLD1, NT5DC2, PPM1G, CDCA5, EPOP, WDCP, PRC1, ALKBH4, EIF3D, NSUN5, TEDC2, CBX8, FBL, C1QL4, RPUSD2, SUPT16H, MRGBP, BOD1, CTU2, EMC8, ZNF74, TSSK5P, NOC2L,
CCT6A, HDHD5, NUP188, RNF40, CAMSAP1, CDK2, MRPS26, PFKM, ENTR1, CAD, AGBL5, RCC2, PHF13, RRP9, ELFN1, AGAP3, ERCC2, MBD3, MRTO4, B4GALT2, E2F1, MTA1, SLX9, MAD2L2, UTP18,
CCT2, WRAP73, RPSA, BOP1, ELAVL1, CDCA8, GNAZ, IRX5, RPA1, RPS2, CDT1, SAE1, NME1, MEX3D, MCM7, ACD, RPL12, PPP1R8, AHCY, PGBD1, CCT3, MCIDAS, RPL29, KPNA2, SLC4A2,
BYSL, TMEM201, DBIL5P, ATXN7L2, UNG, ERI3, RPL7A, DISP3, SRSF9, ADGRL1, RNPS1, SLC39A6, COPRS, PFN2, EEF2, MCM6, PLXNA1, TNPO2, RPA2, DVL2, NR2C2AP, MAGEF1, NT5C3B, NAB2, IPO5,
NCAPD2, UNC45A, KIF4A, JAG2, PIMREG, NOP2, PSMD3, CENPA, ORC1, PAK6, IPO4, PIP4K2B, SMIM13, ATAD3A, GEMIN5, MMS19, AIF1L, NCAPG2, FEN1, GIT1, NAP1L4, ILF2, PUF60, STIP1, CDC25A,
FANCE, TOMM40, MAD2L1, STMN1, CDC34, PAX9, NOB1, HNRNPA0, CCT4, PTDSS1, CKAP5, PTPMT1, SENP3, MRM2, GTSE1, RP11-5P18.10, NCAPD3, KIFC1, RAD54L, CDK1, DNAJC9, AC012358.4, TFDP1, TEAD4, DEPDC1B,
SEPHS1, CHD4, CDH24, MCM4, PBK, CBX1, ARMC6, PACC1, IPO9, CSE1L, CHAF1A, C4orf46, ZBTB39, SLC3A2, VARS1, TACC3, POP7, EIF3I, STK32C, RPL19, PA2G4, DHX9, ARVCF, EEF1G, NUP93,
SET, ASPNAT, FBXL19, GINS2, WNT10B, BUB1, PRMT5, ALKBH2, NAT10, DNMT3B, MEX3A, SARS2, PDRG1, RACGAP1, TP73, MTHFD1L, FAM131C, PGD, PDF, POLR2C, DDX54, BAZ1B, SAC3D1, IRF2BP1, MRM3,
POLE3, CELSR2, CDCA7L, NCAPG, CDC45, GPI, CCNB1, RPL18, KHDRBS1, GRWD1, PTK7, CDC7, THOC3, UBA1, NGRN, PSMB4, LSM14B, NOP14, USP22, EXTL3, FDX2, FOXD4, PGAM1, FANCG, POLR1E
